# pseudocleavage defective early emb WBPhenotype:0001167

Organism: Caenorhabditis elegans
Source: WormEnrichr library Phenotypes WormBase 2018
Set type: genes associated with a phenotype

Genes (10):
- cdc-25.1 (M-phase inducer phosphatase cdc-25.1)
- chs-1 (Chitin synthase chs-1)
- cpg-1 (Chondroitin proteoglycan 1)
- cpg-2 (Chondroitin proteoglycan-2)
- emb-34
- K06A5.2 (DUF389 domain membrane protein)
- par-3 (PDZ domain-containing protein;Partitioning defective protein 3)
- par-5 (14-3-3 domain-containing protein;14-3-3-like protein 1)
- saps-1 (Serine/threonine-protein phosphatase 6 regulatory subunit)
- sep-1 (Separin homolog sep-1)
